Organism: Escherichia coli K-12
Source: Gene Ontology annotations
Aspect: biological process
Evidence codes: IEA electronic annotation; IMP mutant phenotype

Genes annotated directly (3):
- CopA(Z): acts upstream of or within, IMP PMID:10639134
- yebZ (CopD family protein): involved in, IEA
- yobA (copper-binding protein): involved in, IEA

Further genes annotated to more specific terms (5):
- copA (Cu(+) exporting P-type ATPase;soluble Cu(+) chaperone)
- cusA
- cusB
- cusC
- cusF

GO term: copper ion transport
The directed movement of copper (Cu) ions into, out of or within a cell, or between cells, by means of some agent such as a transporter or pore.
Identifier: GO:0006825
Parent terms: is a transition metal ion transport
Child terms with annotated genes: copper ion transmembrane transport (6)
